# TG(18:2(9Z,12Z)/20:3(5Z,8Z,11Z)/18:2(9Z,12Z))

Organism: Homo sapiens
Source: Harmonizome dataset HMDB Metabolites of Enzymes
Set type: metabolite
Association: protein-metabolite associations by manual literature curation
Measurement: association by literature curation

Genes (34):
APOE, PNPLA4, DGAT2, CPT2, PNPLA3, PNLIPRP2, APOA5, CEL, LIPA, MGLL, LIPE, CETP, APOA1, LIPF, CPT1A, DGAT1, MOGAT1, MOGAT3, LIPC, APOB, MOGAT2, P4HB, PNLIPRP1, LIPG, CES1,
MTTP, PLB1, PNLIP, APOA4, CD36, CPT1B, APOC3, LPL, SLC27A1

Link: http://www.hmdb.ca/metabolites/HMDB52576
